benign familial infantile epilepsy
Rattus norvegicus, Rat Genome Database disease ontology annotations

An infancy electroclinical syndrome that is characterized by afebrile partial complex or generalized tonic-clonic seizures occurring between 3 and 12 months of age with a good response to medication and no neurologic sequelae.

Identifier: DOID:0060169
Synonyms: benign familial infantile convulsion; benign familial infantile convulsions; benign familial infantile convulsions syndrome; benign familial infantile seizures; BFIC; BFIE
Parent terms: is a infancy electroclinical syndrome
Child terms with annotated genes: autosomal dominant nocturnal frontal lobe epilepsy 4 (1); benign familial infantile seizures 1 (1); benign familial infantile seizures 2 (1); benign familial infantile seizures 3 (2); benign familial infantile seizures 5 (1); Familial Infantile Convulsions and Paroxysmal Choreoathetosis (1)
Evidence codes: ISO sequence orthology

Genes annotated directly (3):
- Chrna2 (cholinergic receptor nicotinic alpha 2 subunit): ISO from ClinVar PMID:25741868
- Jmjd1c (jumonji domain containing 1C): ISO from ClinVar PMID:25741868
- Scn2a (sodium voltage-gated channel alpha subunit 2): ISO from ClinVar PMID:15048894

Further genes annotated to more specific terms (3):
Atp1a2, Prrt2, Scn8a
